Organism: Saccharomyces cerevisiae S288C
Source: Saccharomyces Genome Database phenotype annotations

Genes whose perturbation gives this phenotype (6):
- BGL2 (glucan 1,3-beta-glucosidase): null, classical genetics PMID:14574112
- CCR4 (CCR4-NOT core exoribonuclease subunit CCR4): null, classical genetics PMID:12395202
- CTR9 (Ctr9p): null, classical genetics PMID:12395202
- MYO1 (myosin 1): null, classical genetics PMID:25382940
- PAF1 (Paf1p): null, classical genetics PMID:12395202
- SRB5 (Srb5p): null, classical genetics PMID:12395202

Phenotype: resistance to chemicals: decreased (nikkomycin Z)
Parent terms: is a resistance to chemicals: decreased
